Organism: Homo sapiens
Source: Probes & Drugs

Targets (10):
- ALDH1A1 (aldehyde dehydrogenase 1 family member A1): biochemical pActivity 4.55
- ALOX15 (arachidonate 15-lipoxygenase): biochemical pActivity 4.9
- FBXO3 (F-box protein 3): biochemical pActivity 4.65
- FFP: biochemical pActivity 4.4
- HSD17B10 (hydroxysteroid 17-beta dehydrogenase 10): biochemical pActivity 4.85
- IMPA1 (inositol monophosphatase 1): biochemical pActivity 4.95
- KDM4E (lysine demethylase 4E): biochemical pActivity 4.5
- MAPT (microtubule associated protein tau): biochemical pActivity 5.68
- RORC (RAR related orphan receptor C): biochemical pActivity 4.75
- TGR: biochemical pActivity 5.85

Compound: WL-166188
